oblique male muscle
Caenorhabditis elegans, Alliance of Genome Resources curated wild-type expression

specialized muscle type in the male.

Identifier: WBbt:0006910
Parent terms: is a male-specific anatomical entity; is a non-striated muscle; is a body muscle cell
Child terms with annotated genes: anterior oblique muscle (12); posterior oblique muscle (9)

Genes expressed here (6):
- etr-1 (RRM domain-containing protein): (Nematoda Life Stage, in situ reporter) PMID:21611156
- lgc-35 (Gamma-aminobutyric acid receptor subunit beta): (Nematoda Life Stage, in situ reporter) PMID:25673867
- ntr-2 (Nematocin receptor 2): (Nematoda Life Stage, in situ reporter) PMID:23112335
- unc-29 (Acetylcholine receptor subunit beta-type unc-29): (Nematoda Life Stage, in situ reporter) PMID:21423722
- unc-38 (Acetylcholine receptor subunit alpha-type unc-38): (Nematoda Life Stage, in situ reporter) PMID:21423722
- unc-63 (Acetylcholine receptor subunit alpha-type unc-63): (Nematoda Life Stage, in situ reporter) PMID:21423722

Further genes annotated to more specific terms (12):
- egl-5 (Homeobox protein egl-5)
- rig-6 (Contactin rig-6)
- gsa-1 (Guanine nucleotide-binding protein G(s) subunit alpha)
- lev-11 (Levamisole resistant protein 11;Tropomyosin;Tropomyosin isoforms a/b/d/f;Tropomyosin isoforms c/e)
- cysl-1 (Cysteine synthase 1)
- itr-1 (Inositol 1,4,5-trisphosphate receptor itr-1)
- acr-16 (Acetylcholine receptor subunit alpha-type acr-16)
- tni-3 (Troponin I 3)
- unc-7 (Innexin;Innexin unc-7)
- plx-1 (Sema domain-containing protein)
- unc-45 (UNC-45/Cro1/She4 central domain-containing protein)
- smp-1 (Sema domain-containing protein;Semaphorin-1A)
